# Retrosplenial area, dorsal part, layer 2/3

Organism: Mus musculus (genes given as human orthologs)
Source: Harmonizome dataset Allen Brain Atlas Adult Mouse Brain Tissue Gene Expression Profiles
Set type: tissue
Association: gene-tissue associations by differential expression of gene across tissues
Measurement: gene expression by in situ hybridization

High expression (727):
NEUROG1, PJVK, HNF1A, MLLT11, BET1L, PI4KA, SLITRK1, DSCC1, ZNF175, PJA1, NAF1, MATR3, ARNT, FANCC, SLC41A2, ATXN7L3, CCDC71L, SEPTIN1, FANCI, SEC11A, LDB1, MAP3K9, SPTAN1, KPNA6, SLC61A1,
RP9, SHARPIN, EPOP, COX18, TNFRSF11A, IRGC, R3HDM2, MAPK8IP3, CELA2A, NUDT17, C5orf63, MAP9, SYT1, UBE2M, OCSTAMP, ROS1, SEC14L3, PIGC, C17orf75, LAMC2, PFKM, SPECC1L, LINGO2, FBXO41, ACTR10,
NPNT, FANCB, MEI4, BHLHE40, TENT4A, ZNF593, DVL1, STRN4, WDR37, VSIG1, FLRT1, MCAT, CYFIP2, TNKS2, CCDC124, AKR1C4, PKN1, B3GNT1, SF3B1, UPF3A, SCGB1A1, SMARCA4, NAT8, VCF1, ST3GAL5,
CHD1L, RFX2, DHX16, TMEM45B, FBXL8, CRBN, LYRM1, HSPH1, CUX2, RBPMS, HTATIP2, CCDC18, EPG5, MAF1, ATOH8, PARP2, HCFC2, PTPN14, MECP2, GDF2, LSR, EIF4E, CTTNBP2NL, MXD1, IKZF2,
SUMO2, DNM2, WIPF2, NEU1, FHIP1B, TMEM81, NUDT16L1, ADAP1, OTC, KIF24, UQCRQ, RAB6B, LRP1, ELOVL2, TES, CNBP, LACTB2, CLEC5A, WDR17, RNF144A, FGF6, MAGI2, PPP1R14D, RANBP9, TMEM132D,
DMRT2, TBC1D30, TM9SF1, TRAPPC12, NHERF4, NET1, TRIM23, WNT10A, NAIF1, TNN, EGR1, POFUT4, CACNA1S, GPAT3, C11orf68, MKRN3, OR5I1, APBA3, SYN1, IFRD1, NDUFA12, SOX15, PAK4, MATK, FXYD7,
TMEM44, TFAM, ABCB4, BCL11A, PAX2, DUSP7, IBA57, SUSD4, YBX3, CCNG1, ARC, CASP8, LEO1, MKNK2, EFL1, MAN2A1, BMP1, GALR3, IER5L, KBTBD4, PSMC3IP, PKNOX2, PPP3R1, RGS13, DKK3,
ODAM, INTS12, TRAPPC1, CYB5D1, ING2, FYB1, SLC25A45, BORCS7, ATP1A1, NAT2, KCNH5, RAB33A, C2CD4C, SERBP1, CD7, GBA2, DAB2, KCNQ5, TINAG, TIMM13, LARP6, THY1, HSPBP1, BECN1, DSG3,
CDH12, PPY, ARFGEF3, FERMT2, YEATS4, CFAP90, TAF2, HAUS7, ADAMTS9, PRKCE, GIPC2, KEL, ATRIP, CYTL1, VPS13A, ATF7IP2, MGAT2, TOE1, CASQ1, ELP1, SRM, CSRNP3, DDIT3, PIM3, MAFF,
JCAD, C7orf25, ACTL9, SLC3A2, CADM2, CEBPE, KIFBP, HES2, EIF2S2, NFIX, NBEA, FBXL9P, PPRC1, NR1I2, PSD3, IGSF9B, SNRNP48, SLC66A1, RGS4, IL20RA, LRRK1, EPOR, PLA2G2E, DUSP14, GNB1L,
ATF1, CHD5, GMEB2, ARHGAP32, CDK10, ZSCAN10, PIK3C2G, ADNP2, NRN1, USP27X, NEMP1, CAMK2A, ZNF354C, PYGM, TAOK2, MRPS34, BLTP3B, SHANK2, PRR16, CNNM1, PTPRN2, WDR25, LOC102723903, CDK15, ATP6V1C1,
SERINC1, NSD3, FGA, SEPTIN9, LIMS2, FAM167B, LYPD8, ZAR1, HEMK1, LGALSL, STARD8, MRTFB, CDS1, MINPP1, CCT7, LDB2, CHRNG, SLC4A10, LIN37, SMYD5, MBD3, POLR3G, POLI, RPL19, DCPS,
CPLX3, RALY, CROCC, OR2AG1, NT5C3A, FAM76A, SYTL2, ADGRD1, RPAP3, ABHD14A, PRND, FAM135A, EDEM2, TRIM32, WEE1, CYP39A1, POLG, TRIM10, CDIN1, HIPK3, DENND5B, ESF1, KCNA2, TDRD5, TIPRL,
USP19, PRDX4, CGGBP1, FHIP1A, DNM1L, WDR82, PDZRN3, STRAP, PRICKLE2, PTPN23, PIGW, PGM2L1, NLGN1, NCF4, SH2D3C, CDC25B, LMF1, UGT1A6, SPATA2, ZC3HAV1, EVC2, YIPF1, CREG2, RAPGEFL1, GUCY1B1,
CD3G, USP7, KLHDC3, ZER1, NDST3, DDRGK1, OBP2B, ANGPTL1, NGRN, ALAS2, NDUFAF4, TIPE1, SLC39A1, MYSM1, RPTOR, LTB, SERINC3, OSBPL1A, DEPDC1, KLHL32, DDX50, CYP46A1, ZBTB7A, ATP5F1D, ACOT9,
CSTPP1, FOXF2, DCLRE1A, RHOC, MAPK10, DUSP6, ROCK2, PER3, GLMN, SATB2, LSM11, WDR83, CTDSPL2, KREMEN2, GNL3, ANGPT4, POPDC2, TNFRSF13B, ZC3H10, FGFR1OP2, HOXB1, NRROS, TTC13, UBE2T, MLIP,
HPGD, SPAG5, DDIAS, POP1, STON2, ADIPOR1, STRA8, GAB2, ALX3, RCOR2, JSRP1, DVL2, LRCOL1, LMCD1, MCOLN1, WDFY4, RNF4, TSLIG2, INSM2, RNASE1, SGSM2, POLD4, CHCHD2, SIM2, THRB,
LAMP5, PGAP4, MED14, KLF15, RNF169, COG3, RYR2, FBXL14, TTC38, AP4S1, RGL3, OR4N5, GML, ZNF559-ZNF177, ADRA1D, KLHL27, ABCB6, TMEM151A, B3GNT7, ZNF250, RALGAPB, FSCN1, S1PR4, PPP1R27, TBP,
GALC, TRIAP1, IWS1, CA5A, GABRB2, GLCCI1, SPATA31F1, SIM1, WDR86, GIT1, BLVRB, MAN1C1, PACSIN3, RBM28, PPP1R3F, BTBD10, AOC3, SLC10A3, KMT2E, KCNN4, AGRP, DUSP3, C1RL, PCDHB15, SSBP1,
FADD, RPL15, OSBPL8, TBX22, CXorf65, CYB5R4, AGPAT1, PM20D2, RP1L1, ZNF365, IL7, UBL4B, ENTREP2, PAPOLG, SS18L2, CARS1, GDF6, NECTIN2, SNAP47, NCEH1, ACAP1, TSN, OASL, TIMM44, KCNG2,
TMEM119, MIB1, GNAT2, SAMD11, SMPDL3B, BORCS6, ACAP3, OSGEPL1, FRS2, AIFM3, ATAD5, CAPN15, ADGB, HAGH, BTBD8, GARIN5A, PCK2, HOXC12, MDH1, EXD2, C11orf87, TEX30, CLDN23, MZF1, PLAC8L1,
ZYG11A, PPP2CB, FAM3B, CALHM6, ZNF771, GCA, PGC, JPH2, RALGPS1, KRTAP15-1, TRIM31, RAG2, EDN2, CHTF8, SNTG1, WDR62, PRR9, C20orf173, KLHL11, ABCD2, BTBD7, SMC4, CD36, ITGB6, PUS7L,
PLPP7, SEMA6B, RNF114, SCP2D1, MST1R, MAPK4, H2BC18, RCN3, OR1D2, CYP4F12, NUDT5, POLR2D, EXOSC10, H2AC4, SLC9B1, PLEKHM3, HAUS2, ZNF281, MAST3, NEK8, AFG2A, STEEP1, IGFN1, SH3YL1, GPR33,
HPS6, RPS2, WDR26, ZNF787, SECISBP2, USP43, CNPPD1, GALNT9, RGMB, OSBPL2, CXADR, POLR3B, POMGNT1, GPR18, ADCY2, METTL4, STX1A, TYRP1, TWF2, CLP1, STX3, UBTD2, DCAF12, IQSEC1, SRSF11,
THTPA, CACNB4, ZNF275, DNAH8, CIB4, FLVCR1, CDADC1, GPKOW, DYDC1, CBFA2T3, FBXW7, SH3RF1, ECI1, OOEP, VAMP5, ZNF91, CSGALNACT1, TMEM45A, TOB1, SULT6B1, ARPP19, RTBDN, ACYP1, ZDHHC23, FOXK2,
ZPBP, GRIN2B, BRSK2, NQO2, CYP24A1, NRARP, TMEM243, SLC27A5, DDO, DMTN, RAB40B, XPNPEP1, TMEM256, XRCC1, EMC4, ZBTB45, POFUT3, AKT3, RNF214, TCF20, BAP1, KHSRP, PSMB4, GATAD2B, TOMM22,
ZBTB42, MAD2L1BP, EYA2, ABI1, ZNF627, GNL1, CFLAR, FPGT, WDCP, ZFPM2, RAB17, CD300E, DDX19A, MAP2K7, INPP5D, RIMS3, LINGO1, CBX6, CORT, RB1, KCNK5, CLPP, UBE2D3, TTC19, KIF21B,
SH2D1A, CACNG3, FYB2, CSTF2T, MYLK3, MPV17L, CEP57, MAP1LC3B, SESN2, SULF2, UQCR11, CNTN4, RBM27, NEURL3, MPP4, VMP1, SOWAHB, DCTN6, LZIC, IGFBP4, HOXD12, CABCOCO1, PSMB8, UPB1, CLCN2,
ZNF426, MRAS, XTBD1, TMPRSS11E, SERPINB12, GNRHR, CRACR2B, PLEKHA4, MRGPRX3, BMX, CHD1, NLRP4, AFAP1L1, NECTIN3, B3GNT4, CHRD, ISM1, CENPK, CD53, SH3PXD2A, CSTF1, FBXO11, PRAG1, SNAP29, RAD1,
ARL14, GDPGP1

Low expression (843):
LSS, UFL1, GLYAT, FCER1G, LGALS8, MTX2, COPB2, RAB7A, CORIN, RANBP10, TACR2, LCP1, IFT70A, ASCC3, COMTD1, ODAD2, CRB1, CA1, SERPINB13, EPS15L1, ADAMTS5, AIF1L, LRCH1, CCDC146, GPR65,
PTGR2, FAAP100, ID4, PCDH17, ISLR2, TMC6, TEKT3, SYT4, ADRA2B, RNF138, TRAPPC2L, CLIC5, GGN, CYP7A1, ZNF488, EFNA4, OSGIN1, GPR82, CTNNBIP1, OR4K1, BBS10, SPG11, ARID1A, TMPRSS15, TTC12,
CEP68, TRMT10C, WDR33, PCOLCE2, SH3GL3, AKAP8, FAM90A1, METAP1D, ATM, ZNF595, SSPOP, ABCA9, WDSUB1, SMAD5, GALR2, TMEM101, CIAO2A, VCP, PAOX, IL13RA2, AP3S2, TNS4, ZNF202, MRPS28, CDK1,
CEP170, BARD1, CLDN14, JKAMP, SMIM8, FBXL4, KLHL5, CPA6, ZSCAN22, NUP43, POPDC3, TP53INP1, IFNE, HCRTR2, APOE, OS9, TAS2R42, GPR68, ABCG2, TPO, SLC31A1, LIG1, ASB4, BAHCC1, ATP1B4,
ANKRD1, GPR45, CDH16, SHMT2, CHAD, GBP3, MMRN2, TRAPPC3L, SCGB3A2, RORC, CORO1C, CRHR2, TSLP, ZNRF2, LDHD, SLC6A16, FHAD1, TSPEAR, SEPTIN14, BOP1, NMUR1, CPSF3, PDE6D, ARL8A, XPA,
ASB2, TAS2R4, CFD, SLC6A4, RIN2, RADIL, PAG1, BLTP2, IRF1, A1CF, PNMA3, CHIC2, CPSF4L, ARMH4, FKBP14, CCDC157, TRPC4AP, FASTKD4, EFCAB5, ZFAND2B, PCNA, DYRK1A, IL1A, ADGRG2, FIMP1,
ZFAND5, DYTN, NDUFA6, ARMH3, PTDSS2, MAPRE1, GNAT1, NRF1, ZBTB20, ZNF764, SPMIP9, RPS6KA5, RTP2, CDX2, SEMA5A, VPS72, GPALPP1, SLC13A1, GPR35, NELFE, ABHD5, LIPE, ZNF438, C3orf18, BCL2L12,
UTP6, PAX8, AQP7, MATN1, EHD4, FAM234A, SPTLC1, GPN3, SYT6, AHRR, NAA16, GJB1, AGBL3, VAT1, ABRACL, C3orf38, PCF11, ZC3H8, NPHS2, CNN1, CFL2, PGM1, SHROOM1, P2RY6, TMEM186,
FOXD3, DCBLD1, ATP2B3, SIPA1L3, CCNA2, TPMT, RNF151, DUT, EMG1, PEX7, CXCR4, RGS7, CDC42EP1, P2RX7, CDC34, LRSAM1, GSN, NTS, CD3E, OGDH, NUDT21, EIF2B4, ARHGAP22, MAP2K3, NGFR,
KRTAP13-2, STEAP4, WTIP, P4HA2, TMEM9, CD44, FRMD4A, C19orf47, GJD3, FSCN2, HIGD1B, FNBP4, DGKA, OR4C45, CHRNB2, NGDN, SARNP, F2R, HACD4, POLR1H, TEAD2, SDF2, ALG2, ARHGAP28, DPYSL4,
PHKG1, BNIPL, TFF3, SEMA4A, FOXI1, VPS13C, MDC1, UBE2C, EXOC6, MCTP1, NR3C2, INTS1, RFTN2, FGFRL1, TRIM59, VKORC1L1, TTC29, DBH, SLC25A10, CLCN5, FLI1, TSPAN4, RBM19, IRF6, GIMAP8,
SEPTIN3, TUBB4A, PRKCSH, MRPS5, MRPS22, USP48, AQP9, SLC17A8, RPS28, METTL21A, NCAPG2, ZDHHC20, DMC1, ANXA9, FDPS, SPAG1, TMEM125, GNG11, PHOX2B, MAOB, SNX20, RAB9A, COQ4, SCRIB, YDJC,
PRLR, MYBPH, POFUT2, ZMPSTE24, ORMDL1, BNC1, ATG4A, FTCD, CDC25A, MAN2B2, TRAF3IP3, HOXC11, TPPP3, URGCP, PANX3, SLC45A3, SPRY1, TMLHE, STAT3, ALX1, MFSD1, EIF2AK4, GTF3C6, DLK1, GFRA3,
DLX3, MGAM, RFK, BBS7, GABRQ, SPN, CD274, GCH1, GTF3C1, ADAM7, TSSK2, ZYX, POLR3E, MEIG1, HINFP, NAPEPLD, ANXA6, FMO5, NHLH1, ACP2, CYP20A1, PPP2R5B, EHD2, TRMT5, DYNLT4,
ZNF654, LNPEP, MARVELD2, MYH7, TXNRD2, QTRT1, RNF139, SLC30A7, TBATA, ERCC8, TMC1, PIGQ, KIF5B, ABHD15, EIF4G1, ARHGEF16, CHID1, TRAPPC5, BMPR2, PBX3, HMCES, COL16A1, TMEM171, MMACHC, TULP4,
PCSK7, PREPL, DERL3, LEF1, GDAP2, MRNIP, WFDC2, INHBC, ZKSCAN8, TEX2, ACADSB, H2BC10, ENPP6, TCTA, SYNE4, DLL1, DOCK10, DNAJC15, ATP5PB, TMEM242, HEXD, SACK1H, HOOK3, C18ORF21, TRIQK,
OR51F2, FGF2, ALOX15, PGLYRP2, CDRT4, ABCD4, TMEM35A, TEKT1, AP3S1, NSUN5, MVK, ACOXL, DAAM1, GPRC5A, TSPAN9, CCT2, TMA16, ASB11, NDUFB7, TMEM147, ZBTB21, SLC2A9, DHX40, LRP8, PPCDC,
ADGRF2P, PLXNA3, BRCA1, GPC3, SLC35A4, FLYWCH1, PLCH1, SH3TC2, MIP, NHERF2, BCCIP, THRA, DENND5A, UMPS, PEG10, HEXB, SLC36A4, FOXA1, FUCA2, EGF, HDAC3, ARHGAP19, FAM120B, CDC14B, ATRAID,
TANC1, UBD, CERS3, RFTN1, PEX14, AGA, KARS1, RHOQ, GPR171, ADAMTS14, SLC28A3, GJA8, EGFL6, CXCR5, SCARA5, KATNA1, PRRC2C, SMIM3, ZAN, FNDC8, COL4A2, LAMTOR4, SPIDR, ERCC4, LTO1,
IQSEC3, ENTPD3, C2orf68, MUC20, ANTKMT, PRKAG2, DRAP1, KIAA2013, MYOZ1, CRP, ITFG1, ARL5A, AMPD2, GJC3, POM121L2, GAL, ENTPD6, BACC1, ME1, INPP5F, NHLRC3, GFUS, PNPLA6, HEPACAM, HHAT,
RTKN, TNNI1, ALDH4A1, MAPK3, NAB1, MTRES1, WIF1, ASAH2, ZNF786, KIFC1, NXPH4, EIF4G2, SOS2, ANLN, BUB1B, VMO1, RHBDD3, COX10, GPR101, CYP51A1, ZBTB48, EIF3D, WDR1, MMS22L, SEC24D,
CNGA4, ITPK1, MPND, MSTO1, ATXN2, NACA, CNKSR3, ZBTB39, PRMT3, RETSAT, CRADD, CATSPER3, LARP7, FBLN7, SULF1, ACHE, HTR1B, FGF21, IGFBP3, CD4, CLCN6, MRPL58, IFT52, ZNF226, LRP5,
NECAB2, DHRS7, RHOBTB3, GJB5, UBL4A, UGT1A3, ADAMDEC1, TRIP13, RYR3, PLEKHG1, CWH43, WDR18, PDSS2, LARP1, ANO4, CARD19, TM7SF2, ODAPH, TOP2A, SERPINB8, APMAP, TGFBR2, EID3, RIOK1, MRGPRD,
ATP13A5, DISP2, MGARP, AANAT, RPN1, PAK2, ENO4, BAIAP2L1, APOM, MAB21L1, BCKDHB, TARBP2, NMB, SCTR, MRPL57, GLMP, TBXAS1, CDCA7, ZMAT5, NICN1, TEKT4, MYH11, SNAPC5, SLC9A6, TCF21,
PLTP, RPS13, CHEK1, KISS1R, RNMT, TMEM184B, LMBR1L, UBAP2, SEC16B, BCAP31, EPPIN-WFDC6, HIP1, CEP128, ATP13A4, FAM162A, PPM1J, THUMPD1, ZFX, MATCAP2, HARS1, FANCE, MTAP, THOC3, TFAP2E, RPS19,
CIMAP1D, MRPS7, CDH4, STC2, ZNF423, PLAUR, HPD, CAPSL, FXR1, ABCD3, ADCY5, HSDL1, ARHGDIA, RALGPS2, TNFAIP3, GTF2I, HIF1A, EVI2A, ZNF502, NME3, SETD5, MARCHF2, POT1, ZNF362, RNF34,
IL36R, SNCAIP, HEATR5B, MCF2, TMEM100, STK32A, LMO1, DDT, MMUT, HHATL, TSTD1, CMC1, SNX22, SLC49A4, MBNL1, BBS2, C5orf34, ETV3, CPB1, TMEM14C, SLC40A1, RNPC3, MYO1G, DHX29, NEK4,
VAMP4, NUP37, TRMT2A, PARN, DAD1, BATF3, EXOSC5, NDUFV3, CABLES2, ETAA1, RPS27L, COL4A4, PUF60, ARHGAP36, VTA1, CIDEB, MARF1, KIF26B, PAN2, GTF2H2, TRPC7, HMOX1, CFAP263, CAB39L, PEX12,
ODAD4, PDGFA, POC5, SLC1A1, DTNA, MS4A13, ANAPC7, AXL, BAZ1B, SLAIN1, TASP1, RHOG, RUSC1, CLEC1B, ALDH18A1, GLS, LAMA1, SPTLC2, MAPKAPK2, ADAMTS16, ABRAXAS2, MYBBP1A, MRPS12, TBX20, ERICH6,
SPATA24, FAM8A1, ARMC7, SPINK5, RAPSN, PRR18, GPX3, MVD, BIRC3, TIMM50, ACSL6, ARSI, ANAPC2, FXYD3, LHX1, CFAP298, MIMS1, MYDGF, PLSCR4, C21orf91, TLR2, DENND1B, CARHSP1, FBXL21P, RUNX3,
BTLA, MEFV, FAAP20, SNAPC4, ENTPD5, SLC44A1, IL6R, S100B, SPR, UCKL1, CACHD1, GRID2, CLPTM1, KNG1, YBEY, ELL3, RPS6KL1, CFAP126, AMY2B, PDCL, ARHGEF37, ZNF384, HDGF, UBR4, SF3A1,
UBIAD1, IL33R, P2RX3, ADAMTS1, BOLA3, NUP133, WNT7B, MACC1, PCMTD1, GRB10, NPR2, TEFM, DIS3L, PWWP3B, RET, OCA2, C1QBP, ZMYND19, NFKBIE, DMBX1, AGPAT3, GNG4, GLIS2, PDGFRL, MED28,
ZHX1, ESRRG, SMARCC2, UCMA, SELENOO, ARHGEF12, ZDHHC9, ASXL3, ITGA3, LMO2, DTX3, ADGRG7, TTC34, OR4C3, CLPTM1L, SMARCA2, SLC35H1, BAMBI, GATA1, MFAP2, RFC4, DDC, MPDU1, SH3KBP1, ARMC12,
CD79B, GARS1, SLC26A6, GPRC5C, SH3BP4, DBX1, TFEC, RNF130, KRT14, PDIA6, ADAMTS12, TMEM219, RASGRP3, NOD2, MARCHF7, USP54, CCDC181, GLO1
